PMC4546439 F2
Homo sapiens, Enrichr library PFOCR Pathways 2023

Study: PMC4546439
Set type: genes read from a pathway figure of a published paper
Resource: https://pfocr.wikipathways.org/

Genes (9):
- ATM (ATM serine/threonine kinase)
- BCL2 (BCL2 apoptosis regulator)
- CDH1 (cadherin 1)
- FAS (Fas cell surface death receptor)
- MMP2 (matrix metallopeptidase 2)
- MMP9 (matrix metallopeptidase 9)
- NANOG (Nanog homeobox)
- SOX2 (SRY-box transcription factor 2)
- ZEB1 (zinc finger E-box binding homeobox 1)
